Organism: Homo sapiens
Source: miEAA, miRBase Cluster precursor

microRNAs (50):
hsa-mir-1283-1 hsa-mir-1283-2 hsa-mir-1323 hsa-mir-371a hsa-mir-371b hsa-mir-372 hsa-mir-373 hsa-mir-498 hsa-mir-512-1 hsa-mir-512-2 hsa-mir-515-1 hsa-mir-515-2 hsa-mir-516a-1 hsa-mir-516a-2 hsa-mir-516b-1 hsa-mir-516b-2 hsa-mir-517a hsa-mir-517b hsa-mir-517c hsa-mir-518a-1 hsa-mir-518a-2 hsa-mir-518b hsa-mir-518c hsa-mir-518d hsa-mir-518e
hsa-mir-518f hsa-mir-519a-1 hsa-mir-519a-2 hsa-mir-519b hsa-mir-519c hsa-mir-519d hsa-mir-519e hsa-mir-520a hsa-mir-520b hsa-mir-520c hsa-mir-520d hsa-mir-520e hsa-mir-520f hsa-mir-520g hsa-mir-520h hsa-mir-521-1 hsa-mir-521-2 hsa-mir-522 hsa-mir-523 hsa-mir-524 hsa-mir-525 hsa-mir-526a-1 hsa-mir-526a-2 hsa-mir-526b hsa-mir-527

microRNA set: chr19 53666679 53788773
